Set: htr3a
Species: Homo sapiens
Database: Harmonizome dataset GeneRIF Biological Term Annotations
Description: 5-hydroxytryptamine (serotonin) receptor 3A, ionotropic. The product of this gene belongs to the ligand-gated ion channel receptor superfamily. This gene encodes subunit A of the type 3 receptor for 5-hydroxytryptamine (serotonin), a biogenic hormone that functions as a neurotransmitter, a hormone, and a mitogen. This receptor causes fast, depolarizing responses in neurons after activation. It appears that the heteromeric combination of A and B subunits is necessary to provide the full functional features of this receptor, since either subunit alone results in receptors with very low conductance and response amplitude. Alternatively spliced transcript variants encoding different isoforms have been identified. [provided by RefSeq, Jul 2008] (NCBI Entrez Gene Database, 3359)
Set type: biological term
Association: gene-biological term associations from literature-supported statements describing functions of genes
Measurement: association by literature curation

Genes (7):
- HTR3A (5-hydroxytryptamine receptor 3A)
- HTR3B (5-hydroxytryptamine receptor 3B)
- HTR3C (5-hydroxytryptamine receptor 3C)
- HTR3D (5-hydroxytryptamine receptor 3D)
- HTR3E (5-hydroxytryptamine receptor 3E)
- MIR510 (microRNA 510)
- SLC6A4 (solute carrier family 6 member 4)
